Relations of Homo sapiens NDRG4 in curated interaction databases, through Pathway Commons

NDRG4 interacts with AGTRAP (IntAct/BioGRID) [PMID 25416956, 26871637, 32296183]; APLNR (IntAct/BioGRID) [PMID 28298427]; ARFIP2 (IntAct/BioGRID) [PMID 32296183]; ARL6IP1 (IntAct/BioGRID) [PMID 25416956, 32296183]; ATP5PF (IntAct/BioGRID) [PMID 32296183]; CACFD1 (IntAct/BioGRID) [PMID 32296183]; CDR1 (IntAct/BioGRID) [PMID 32296183]; CIDEB (IntAct/BioGRID) [PMID 32296183]; CMTM5 (IntAct/BioGRID) [PMID 25416956, 26871637, 32296183]; COQ3 (IntAct/BioGRID) [PMID 32296183]; CPLX2 (IntAct/BioGRID) [PMID 32296183]; DDIT4L (IntAct) [PMID 32296183]; DERL3 (IntAct/BioGRID) [PMID 32296183]; DGAT2L6 (IntAct/BioGRID) [PMID 32296183]; DNAAF2 (IntAct/BioGRID) [PMID 26186194, 28514442, 33961781]; ERGIC3 (IntAct/BioGRID) [PMID 32296183]; FXYD1 (IntAct/BioGRID) [PMID 28514442, 33961781]; FXYD3 (BioGRID) [PMID 33961781]; GPM6A (BioGRID) [PMID 33961781]; HAX1 (IntAct/BioGRID) [PMID 26186194, 28514442, 33961781]; HNRNPH1 (BioGRID) [PMID 26760575]; LEUTX (IntAct/BioGRID) [PMID 32296183]; LIME1 (IntAct/BioGRID) [PMID 32296183]; LRRC59 (IntAct/BioGRID) [PMID 32296183]; MAL2 (IntAct/BioGRID) [PMID 26871637, 32296183].
NDRG4 interacts with MAPT (IntAct) [PMID 35063084]; MTIF3 (IntAct/BioGRID) [PMID 32296183]; NUFIP1 (IntAct/BioGRID) [PMID 26186194, 28514442, 33961781]; PICK1 (BioGRID) [PMID 33961781]; PLP2 (IntAct/BioGRID) [PMID 32296183]; PRAF2 (IntAct/BioGRID) [PMID 32296183]; PRNP (IntAct/BioGRID) [PMID 29791485]; RABAC1 (IntAct/BioGRID) [PMID 23068607, 25416956, 32296183]; REEP6 (IntAct/BioGRID) [PMID 26871637, 32296183]; RHBDD2 (IntAct) [PMID 32296183]; RTN3 (IntAct/BioGRID) [PMID 26871637]; SCAMP1 (IntAct/BioGRID) [PMID 32296183]; SDR16C5 (IntAct/BioGRID) [PMID 32296183]; SFT2D1 (IntAct) [PMID 32296183]; SFT2D2 (IntAct/BioGRID) [PMID 32296183]; SGK1 (IntAct/BioGRID) [PMID 32296183]; SIN3A (IntAct/BioGRID) [PMID 32296183]; SMPD2 (IntAct/BioGRID) [PMID 32296183]; SYNGR1 (IntAct/BioGRID) [PMID 32296183]; SYNGR3 (IntAct/BioGRID) [PMID 32296183]; SYP (IntAct/BioGRID) [PMID 32296183]; TEX101 (IntAct/BioGRID) [PMID 30097533]; THAP4 (IntAct/BioGRID) [PMID 32296183]; TMEM208 (IntAct/BioGRID) [PMID 32296183]; TP53 (BioGRID) [PMID 26053091].
NDRG4 interacts with UFSP2 (BioGRID) [PMID 33961781]; YAP1 (BioGRID) [PMID 30472188]; YIF1A (IntAct/BioGRID) [PMID 32296183].